Organism: Homo sapiens
Source: Enrichr library ChEA 2022
Set type: target genes near binding peaks of a transcription factor in ChIP experiments
Resource: https://maayanlab.cloud/chea3/

Genes (248):
PDGFB, MAX, TLE1, RAB6A, TNS1, TRIOBP, LDHA, TSC22D2, MYL4, DNAJB6, TMEM18, GRB10, HTR5A, IGFBP3, ZC3HAV1L, SLC9A9, RAPGEF6, ALOXE3, AGPAT5, ZNF572, ERRFI1, SOS1, TM2D3, LPIN3, N4BP3,
GPR135, S100A10, KRT80, GBE1, MAFK, ITFG2, SCD, NT5DC1, KCNMA1, ZNF331, ANKRD37, OTUD7B, GDF15, GUK1, KLRF1, PFDN4, P2RY2, CAV1, SERTAD2, PNRC1, HEY1, MGAT5, NFKB2, C1D, INHA,
SPAG4, TFF1, TMEM45A, ADM, PSMD6, ELF3, PARN, GTF2IRD2B, GPR37L1, LONP1, VGLL4, PFKFB3, NCOA3, DAZL, SLC28A1, SLC31A1, MBTPS1, ALKBH5, SCYL1, EVL, SPRY1, TMEM45B, ZNF407, DYNLL1, CTDSP1,
FOS, INHBA, MAP1LC3B, EGLN3, ALDOC, CGA, CCNG2, MPI, PPP1R13L, TRIM37, PPP1R14B, DAB2IP, SLC37A3, PPP1R3C, PTPRM, GADD45B, UTRN, CCNL1, SNAPC1, ST8SIA6, VRK1, MIF, PRDM1, DDIT4, RIT1,
CLDN14, RAI14, SEC61G, PC, CRKL, WDR5B, NOL3, PLOD2, BMP4, PNPO, PPP1CB, MTCH2, AKAP10, EGFR, TPD52, VKORC1, CLIC6, SLC2A1, FBXW7, GPI, CLK3, MAML1, SLC6A19, ZFP36L1, DNASE1,
PFKL, CLN5, TPCN2, DDX50, DAPK2, UBE2V2, RDH11, GAPDH, AKAP12, P4HA2, ARID1B, RUNX1, ZNF19, SUMF1, NDRG1, UBC, CHD2, ENO1, SLC38A2, UPK1B, PTPRN, INSIG2, PDK1, VDAC1, BCAS4,
SLC2A3, KLF10, HK2, POFUT4, SNAPC3, SIAH2, DYRK1B, LOXL2, HACL2, ZSWIM4, ANKZF1, CDC73, ZNF395, PTPRB, STC2, PPP2R1A, ITGA5, SCARB1, NARF, BLCAP, SMC2, ATP9A, DAAM1, TRAM2, PNMA2,
PGAM1, PKP2, SLA, DPT, TFRC, SLC35E1, EMP3, MAPK6, FNTB, POU2F1, CYP1B1, KCTD15, BCCIP, TRIM33, RSBN1, PFKFB4, GJA1, NCOA5, NTHL1, DSP, BCL2L2, NUP210, MRPL14, AHNAK, PXDN,
DHCR7, ELL2, TMEM88, RNF126, NR4A2, WSB1, ALDOA, FBL, KRT19, BACE2, MAF, FBXO42, RASEF, OXSR1, WDR54, BZW1, CITED2, MRPS18A, S100P, ACOT6, DENND1A, UNKL, ARRDC3, ANGPTL4, DNM2,
KLHDC4, NCOR2, CA9, FEM1C, DHRS13, PPM1D, SAP30, P4HA1, GOLGA1, OXSM, LRP1, UBE2E1, SEMA4B, WDR89, NAV1, RASSF7, RAN, IRX1, FAM110C, PARD6B, SLC8A3, EVX1, PFKP

Gene list: HIF1A 21447827 ChIP-Seq MCF-7 Human
Study: PMID:21447827
